Disease: Parkinson's disease
Species: Caenorhabditis elegans
Database: Alliance of Genome Resources disease annotations
Description: A synucleinopathy that has material basis in degeneration of the central nervous system that often impairs motor skills, speech, and other functions.
Identifier: DOID:14330
Synonyms: idiopathic Parkinson's disease; idiopathic Parkinson disease; Lewy Body Parkinson's Disease; Lewy Body Parkinson Disease; Paralysis Agitans; Parkinson disease
Parent terms: is a synucleinopathy; is a Parkinsonism
Child terms with annotated genes: late onset Parkinson's disease (34); early-onset Parkinson's disease (19); dopamine transporter deficiency syndrome (2); mitochondrial Parkinson's disease (2); amyotrophic lateral sclerosis-parkinsonism/dementia complex 1 (3)
Evidence codes: IEA electronic annotation; IEP expression pattern; IMP mutant phenotype

Associated genes (214):
- nduv-2: implicated via orthology, IEA based on NDUFV2 (Hsa)
- hlh-13 (Helix-loop-helix protein 13): implicated via orthology, IEA based on Fer2 (Dme)
- W01A11.1 (Epoxide hydrolase;Microsomal epoxide hydrolase): implicated via orthology, IEA based on EPHX1 (Hsa)
- gsk-3: implicated via orthology, IEA based on Gsk3b (Rno)
- exc-14: implicated via orthology, IEA based on Mul1 (Dme)
- cat-1: implicated via orthology, IEA based on SLC18A2 (Hsa); IEA based on Slc18a2 (Rno) | marker via orthology, IEA based on SLC18A2 (Hsa), Slc18a2 (Rno)
- unc-61: implicated via orthology, IEA based on SEPTIN14 (Hsa)
- gsto-2: implicated via orthology, IEA based on GSTO1 (Hsa), GSTO2 (Hsa)
- gopc-1: marker via orthology, IEA based on Gopc (Rno) | implicated via orthology, IEA based on Gopc (Rno)
- hpk-1: implicated, IMP PMID:23494747
- tdp-1: implicated via orthology, IEA based on TARDBP (Hsa)
- atg-7: implicated via orthology, IEA based on Atg7 (Mmu)
- ZK185.2 (SLC41A/MgtE integral membrane domain-containing protein): implicated via orthology, IEA based on CG33181 (Dme)
- manf-1: implicated, IMP (tm3603) PMID:39418305
- unc-38: implicated via orthology, IEA based on CHRNB3 (Hsa)
- vglu-3: implicated via orthology, IEA based on VGlut1 (Dme)
- ace-3: marker via orthology, IEA based on ACHE (Hsa)
- yif-1: implicated, IMP PMID:22645275
- tor-2: implicated, IMP PMID:15829632
- fpn-1.1: implicated, IMP PMID:25769119
- rtcb-1: implicated, IMP PMID:25429148
- aak-1: implicated via orthology, IEA based on AMPKα (Dme)
- W07B8.4: implicated via orthology, IEA based on CtsB (Dme)
- gba-1 (Putative glucosylceramidase 1): implicated via orthology, IEA based on GBA1 (Hsa); IEA based on GBA1 (Hsa), Gba1a (Dme), Gba1b (Dme)
- ned-8: marker via orthology, IEA based on NEDD8 (Hsa)
- ace-1: marker via orthology, IEA based on ACHE (Hsa)
- catp-6 (Cation-transporting ATPase 13A3;Cation-transporting P-type ATPase N-terminal domain-containing protein;putative cation-transporting ATPase catp-6): implicated, IMP PMID:22645275; IMP (ok3473) PMID:33229544
- hmgr-1: implicated via orthology, IEA based on HMGCR (Hsa)
- sdha-1: marker via orthology, IEA based on SDHA (Hsa)
- ndua-13: marker via orthology, IEA based on NDUFA13 (Hsa)
- F56A4.3: implicated via orthology, IEA based on GSTP1 (Hsa)
- unc-26: implicated via orthology, IEA based on SYNJ1 (Hsa), Synj (Dme)
- pmk-1: implicated, IMP PMID:20067578
- smf-2: implicated via orthology, IEA based on SLC11A2 (Hsa)
- pdxk-1: implicated via orthology, IEA based on Pdxk (Dme)
- sod-5: implicated via orthology, IEA based on SOD1 (Hsa)
- gipc-1: implicated, IMP PMID:18182484
- lrk-1: implicated, IMP PMID:20067578; IMP (km17) PMID:19625511 | implicated via orthology, IEA based on Lrrk (Dme)
- vps-41: implicated, IMP PMID:22323726
- unc-76: marker via orthology, IEA based on Fez1 (Rno)
- har-1 (Hemiasterlin resistant protein 1): implicated via orthology, IEA based on Chchd2 (Dme)
- nsf-1: implicated via orthology, IEA based on comt (Dme)
- sel-5: implicated, IMP PMID:22645275
- afd-1: marker via orthology, IEA based on AFDN (Hsa)
- dop-2 (Dopamine receptor 2): marker via orthology, IEA based on DRD3 (Hsa); IEA based on DRD3 (Hsa), Drd2 (Rno) | implicated, IMP PMID:22645275 | implicated via orthology, IEA based on Drd2 (Mmu)
- atg-9 (Autophagy-related protein 9): implicated via orthology, IEA based on Atg9 (Dme)
- nab-1: marker via orthology, IEA based on Ppp1r9b (Rno)
- miro-1: implicated via orthology, IEA based on GEM1 (Sce), Miro (Dme)
- dbn-1: marker via orthology, IEA based on Dbn1 (Rno)
- C45B11.6: implicated via orthology, IEA based on EPHX1 (Hsa)
- glrx-10: implicated, IMP PMID:25355420
- hmg-5: implicated via orthology, IEA based on TFAM (Hsa), Tfam (Mmu); IEA based on TFAM (Hsa)
- crt-1: implicated, IMP (ok948) PMID:29346364
- gyf-1: implicated via orthology, IEA based on GIGYF2 (Hsa)
- nhr-6: implicated via orthology, IEA based on NR4A2 (Hsa), Nr4a1 (Rno), Nr4a2 (Mmu)
- acy-4: implicated via orthology, IEA based on Adcy5 (Mmu)
- glit-1: implicated, IMP (ok237) PMID:29346364; IMP (gk384527) PMID:29346364; IMP (gt1981) PMID:29346364
- smf-1 (NRAMP-like transporter smf-1): implicated via orthology, IEA based on SLC11A2 (Hsa)
- ser-2: implicated via orthology, IEA based on Htr1a (Rno)
- gst-1 (Glutathione S-transferase P): implicated via orthology, IEA based on GSTP1 (Hsa)
- dlg-1: marker via orthology, IEA based on Dlg1 (Rno), Dlg4 (Rno)
- ida-1: implicated, IMP PMID:25469508
- daf-12: implicated via orthology, IEA based on VDR (Hsa)
- gst-41: implicated via orthology, IEA based on GSTP1 (Hsa)
- polg-1: implicated via orthology, IEA based on POLG (Hsa)
- psd-1: implicated via orthology, IEA based on PSD1 (Sce)
- gst-44: implicated via orthology, IEA based on GSTO1 (Hsa), GSTO2 (Hsa)
- ZK1053.6: implicated via orthology, IEA based on CG33181 (Dme)
- mir-241: implicated, IEP PMID:20091141
- cpr-4: implicated via orthology, IEA based on CtsB (Dme)
- rme-2: marker via orthology, IEA based on EGF (Hsa)
- K07H8.2: implicated via orthology, IEA based on CG33181 (Dme)
- rpt-2: implicated via orthology, IEA based on Rpt2 (Dme)
- gba-3: implicated via orthology, IEA based on GBA1 (Hsa), Gba1a (Dme), Gba1b (Dme); IEA based on GBA1 (Hsa)
- akt-1: implicated via orthology, IEA based on AKT1 (Hsa), Akt (Dme) | marker via orthology, IEA based on AKT1 (Hsa)
- mir-83 (ncRNA): implicated, IEP PMID:20091141
- vps-35: implicated via orthology, IEA based on VPS35 (Hsa), VPS35 (Sce), Vps35 (Dme), Vps35 (Mmu)
- adh-5: implicated via orthology, IEA based on Adh7 (Mmu)
- scm-1: implicated via orthology, IEA based on scamp5a (Dre)
- ubh-2: implicated via orthology, IEA based on Uch (Dme); IEA based on UCHL1 (Hsa)
- F37B12.3: implicated via orthology, IEA based on Tango14 (Dme)
- rskd-1: implicated via orthology, IEA based on Rps6kc1 (Dme)
- ipla-2: implicated via orthology, IEA based on PLA2G6 (Hsa)
- kcnl-3: implicated via orthology, IEA based on Kcnn2 (Mmu)
- rsr-2: marker via orthology, IEA based on SRRM2 (Hsa)
- mir-80: implicated, IEP PMID:20091141
- tppp-1: implicated via orthology, IEA based on ringer (Dme)
- ttr-33: implicated, IMP (gt1983) PMID:29346382; IMP (gk567379) PMID:29346382
- ubh-3: implicated via orthology, IEA based on Uch (Dme); IEA based on UCHL1 (Hsa)
- jnk-1: implicated via orthology, IEA based on bsk (Dme)
- htt-1: implicated via orthology, IEA based on HTT (Hsa)
- ace-4: marker via orthology, IEA based on ACHE (Hsa)
- unc-63: implicated via orthology, IEA based on CHRNB3 (Hsa)
- cpr-2 (Peptidase C1A papain C-terminal domain-containing protein): implicated via orthology, IEA based on CtsB (Dme)
- eat-4 (Major facilitator superfamily (MFS) profile domain-containing protein;putative vesicular glutamate transporter eat-4): implicated via orthology, IEA based on VGlut1 (Dme)
- cpr-8 (Peptidase C1A papain C-terminal domain-containing protein): implicated via orthology, IEA based on CtsB (Dme)
- C02D5.4: implicated via orthology, IEA based on GSTO1 (Hsa), GSTO2 (Hsa)
- ubh-1: implicated, IMP PMID:19534496 | implicated via orthology, IEA based on Uch (Dme); IEA based on UCHL1 (Hsa)
- gst-23: implicated via orthology, IEA based on GSTM1 (Hsa), GSTP1 (Hsa); IEA based on GSTM1 (Hsa)
- vps-11: implicated via orthology, IEA based on PEP5 (Sce)
- cpr-3: implicated via orthology, IEA based on CtsB (Dme)
- hsp-6: marker via orthology, IEA based on HSPA9 (Hsa) | implicated via orthology, IEA based on HSPA9 (Hsa); IEA based on HSPA9 (Hsa), Hsc70-5 (Dme), SSC1 (Sce)
- mir-84: implicated, IEP PMID:20091141
- let-92: marker via orthology, IEA based on PPP2CA (Hsa)
- acr-8: implicated via orthology, IEA based on CHRNB3 (Hsa)
- apg-1: implicated via orthology, IEA based on APL4 (Sce)
- pgrn-1: marker via orthology, IEA based on GRN (Hsa)
- gst-10: implicated via orthology, IEA based on GSTM1 (Hsa), GSTP1 (Hsa); IEA based on GSTM1 (Hsa)
- phac-1: implicated via orthology, IEA based on PHACTR2 (Hsa)
- ceh-16: implicated via orthology, IEA based on EN1 (Hsa), En1 (Mmu)
- daf-16: implicated via orthology, IEA based on foxo (Dme) | implicated, IMP PMID:24882066
- sod-3: implicated via orthology, IEA based on SOD2 (Sce)
- nex-2 (Annexin): marker via orthology, IEA based on ANXA5 (Hsa)
- F56A4.4: implicated via orthology, IEA based on GSTP1 (Hsa)
- akt-2: marker via orthology, IEA based on AKT1 (Hsa) | implicated via orthology, IEA based on AKT1 (Hsa), Akt (Dme)
- pdr-1: implicated via orthology, IEA based on PRKN (Hsa), Prkn (Rno), park (Dme), prkn (Dre) | marker via orthology, IEA based on PRKN (Hsa) | implicated, IMP (lg103) PMID:16204351
- ipla-3: implicated via orthology, IEA based on PLA2G6 (Hsa)
- ser-4: implicated via orthology, IEA based on Htr1a (Rno)
- hsf-1: implicated via orthology, IEA based on Hsf1 (Rno)
- sek-1: implicated, IMP PMID:20067578
- hsp-110: marker via orthology, IEA based on Hspa4 (Rno)
- tbh-1: marker via orthology, IEA based on DBH (Hsa) | implicated via orthology, IEA based on DBH (Hsa)
- pak-2: implicated via orthology, IEA based on mbt (Dme)
- kcnl-1: implicated via orthology, IEA based on Kcnn2 (Mmu)
- cpr-6 (Cathepsin B-like cysteine proteinase 6): implicated via orthology, IEA based on CtsB (Dme)
- cpr-9: implicated via orthology, IEA based on CtsB (Dme)
- ptc-1: implicated, IEP PMID:20091141
- amx-2: implicated via orthology, IEA based on MAOB (Hsa) | marker via orthology, IEA based on Maob (Rno)
- gsto-1: implicated via orthology, IEA based on GSTO1 (Hsa), GSTO2 (Hsa)
- vha-7: implicated via orthology, IEA based on Vha100-1 (Dme)
- let-23: marker via orthology, IEA based on EGFR (Hsa), ERBB2 (Hsa)
- mir-50: implicated, IEP PMID:20091141
- vps-34: implicated via orthology, IEA based on VPS34 (Sce)
- sod-1: implicated via orthology, IEA based on SOD1 (Hsa)
- unc-59: marker via orthology, IEA based on SEPTIN4 (Hsa)
- gba-4: implicated via orthology, IEA based on GBA1 (Hsa), Gba1a (Dme), Gba1b (Dme); IEA based on GBA1 (Hsa)
- drp-1: implicated, IMP (tm1108) PMID:31261893
- vglu-2: implicated via orthology, IEA based on VGlut1 (Dme)
- hsp-60: marker via orthology, IEA based on Hspd1 (Rno)
- aak-2: implicated via orthology, IEA based on AMPKα (Dme)
- Y45G12C.3: implicated via orthology, IEA based on GSTP1 (Hsa)
- glb-14: marker via orthology, IEA based on HBB (Hsa)
- unc-30 (Homeobox domain-containing protein;Homeobox protein unc-30): implicated via orthology, IEA based on Pitx3 (Mmu)
- rme-8: implicated via orthology, IEA based on DNAJC13 (Hsa)
- tsp-17: implicated, IMP (tm4995) PMID:29346364
- tif-1A: implicated via orthology, IEA based on Rrn3 (Mmu)
- vps-13A: implicated via orthology, IEA based on VPS13 (Sce)
- mir-65: implicated, IEP PMID:20091141
- mir-230: implicated, IEP PMID:20091141
- gst-25 (Glutathione S-transferase): implicated via orthology, IEA based on GSTP1 (Hsa)
- hda-6: implicated, IMP PMID:22645275
- mdl-1: implicated, IEP PMID:20091141
- pink-1: implicated via orthology, IEA based on PINK1 (Hsa), Pink1 (Dme), Pink1 (Rno), pink1 (Dre) | implicated, IMP PMID:19251702
- mir-77: implicated, IEP PMID:20091141
- Y62E10A.6: implicated via orthology, IEA based on ARH1 (Sce)
- mgl-2: marker via orthology, IEA based on Grm5 (Rno)
- spcs-2: implicated, IMP PMID:22645275
- mpk-1 (Mitogen-activated protein kinase mpk-1): implicated via orthology, IEA based on MAPK1 (Hsa), MAPK3 (Hsa)
- mtrr-1: implicated via orthology, IEA based on MTRR (Hsa)
- glb-34: marker via orthology, IEA based on HBB (Hsa)
- dop-3: marker via orthology, IEA based on DRD3 (Hsa)
- atm-1: implicated via orthology, IEA based on ATM (Hsa)
- kcnl-2 (Calmodulin-binding domain-containing protein): implicated via orthology, IEA based on Kcnn2 (Mmu)
- sir-2.1: implicated via orthology, IEA based on SIR2 (Sce)
- mir-1: implicated, IEP PMID:20091141
- glo-1 (Ras-related protein Rab): implicated via orthology, IEA based on RAB32 (Hsa); IEA based on Rab32 (Dme)
- sdha-2 (Succinate dehydrogenase): marker via orthology, IEA based on SDHA (Hsa)
- djr-1.1: implicated via orthology, IEA based on DJ-1α (Dme), PARK7 (Hsa), Park7 (Rno), dj-1β (Dme), park7 (D; IEA based on PARK7 (Hsa) | implicated, IMP PMID:22523093
- gpi-1: implicated, IMP PMID:24882066
- C45B2.6: implicated via orthology, IEA based on PLA2G6 (Hsa)
- arx-5: implicated via orthology, IEA based on Arpc3 (Rno)
- hsp-1: implicated via orthology, IEA based on HSPA8 (Hsa) | marker via orthology, IEA based on HSPA8 (Hsa), Hspa8 (Rno)
- djr-1.2: implicated, IMP PMID:22523093 | implicated via orthology, IEA based on PARK7 (Hsa); IEA based on DJ-1α (Dme), PARK7 (Hsa), Park7 (Rno), dj-1β (Dme), park7 (D
- mir-48: implicated, IEP PMID:20091141
- mir-64: implicated, IEP PMID:20091141
- basl-1: marker via orthology, IEA based on Ddc (Rno) | implicated via orthology, IEA based on DDC (Hsa), Ddc (Rno)
- dnc-1: implicated via orthology, IEA based on dctn1a (Dre)
- sec-22: implicated, IMP PMID:18182484
- nhr-48: implicated via orthology, IEA based on VDR (Hsa)
- dop-1: implicated via orthology, IEA based on Drd1 (Rno) | marker via orthology, IEA based on DRD5 (Hsa), Drd1 (Rno)
- cpr-1: implicated via orthology, IEA based on CtsB (Dme)
- gsto-3: implicated via orthology, IEA based on GSTO1 (Hsa), GSTO2 (Hsa)
- sod-2: implicated via orthology, IEA based on SOD2 (Sce)
- smf-3: implicated via orthology, IEA based on SLC11A2 (Hsa)
- parp-1: implicated via orthology, IEA based on PARP1 (Hsa)
- cox-10: implicated via orthology, IEA based on Cox10 (Mmu)
- grk-1: implicated via orthology, IEA based on GRK5 (Hsa), GRK6 (Hsa) | marker via orthology, IEA based on GRK5 (Hsa), Grk5 (Rno), Grk6 (Rno)
- cat-2: marker via orthology, IEA based on TH (Hsa), Th (Rno) | implicated, IMP (n4547) PMID:31323240; IMP (e1112) PMID:31323240 | implicated via orthology, IEA based on TH (Hsa), Th (Rno), ple (Dme)
- bas-1 (Aromatic-L-amino-acid decarboxylase): implicated via orthology, IEA based on DDC (Hsa), Ddc (Rno) | marker via orthology, IEA based on Ddc (Rno)
- hgrs-1: implicated via orthology, IEA based on VPS27 (Sce)
- npr-24: implicated, IMP PMID:22645275
- cpr-5: implicated via orthology, IEA based on CtsB (Dme)
- tyra-3: implicated, IMP PMID:33819374
- dnj-25 (J domain-containing protein): implicated via orthology, IEA based on DNAJC6 (Hsa)
- gakh-1: implicated via orthology, IEA based on aux (Dme)
- tdc-1 (Tyrosine decarboxylase): implicated via orthology, IEA based on DDC (Hsa), Ddc (Rno) | marker via orthology, IEA based on Ddc (Rno)
- grk-2 (G protein-coupled receptor kinase 2): marker via orthology, IEA based on Grk2 (Rno), Grk3 (Rno)
- Y38E10A.8: implicated via orthology, IEA based on EIF2AK2 (Hsa)
- unc-32: implicated via orthology, IEA based on Vha100-1 (Dme)
- ndub-8: marker via orthology, IEA based on NDUFB8 (Hsa)
- twnk-1: implicated via orthology, IEA based on Twnk (Mmu)
- ifg-1: implicated via orthology, IEA based on TIF4631 (Sce)
- pgk-1: implicated via orthology, IEA based on Pgk (Dme)
- mir-238: implicated, IEP PMID:20091141
- apl-1: implicated via orthology, IEA based on APP (Hsa)
- daf-2: implicated, IMP PMID:24882066 | marker via orthology, IEA based on IGF1R (Hsa) | implicated via orthology, IEA based on Igf1r (Rno)
- ced-3: implicated via orthology, IEA based on CASP3 (Hsa)
- unc-57: implicated via orthology, IEA based on SH3GL2 (Hsa)
- gba-2: implicated via orthology, IEA based on GBA1 (Hsa), Gba1a (Dme), Gba1b (Dme); IEA based on GBA1 (Hsa)
- npr-4: implicated, IMP PMID:22645275
- cest-2.3 (Carboxylesterase type B domain-containing protein): marker via orthology, IEA based on ACHE (Hsa)
- F32H5.1: implicated via orthology, IEA based on CtsB (Dme)
- vdac-1: marker via orthology, IEA based on VDAC1 (Hsa)
- abl-1: marker via orthology, IEA based on ABL1 (Hsa), Abl1 (Rno)

Further genes annotated to more specific terms (24):
- atx-2 (Ataxin-2 homolog;Sm domain-containing protein)
- atx-3 (Ataxin-3 homolog)
- catp-5 (Cation-transporting ATPase;Cation-transporting ATPase catp-5)
- catp-7 (Cation-transporting ATPase)
- dat-1 (Sodium-dependent dopamine transporter)
- faah-1 (Fatty acid amide hydrolase 1)
- faah-4 (Monoglyceride lipase faah-4)
- faah-5 (Amidase domain-containing protein)
- faah-6 (Amidase domain-containing protein)
- fcho-1 (FCH domain only protein 2)
- fzo-1 (Transmembrane GTPase fzo-1)
- gon-2 (LSDAT_euk domain-containing protein;Transient receptor potential channel)
- gtl-1 (TRPM SLOG domain-containing protein)
- gtl-2 (LSDAT_euk domain-containing protein)
- hop-1 (Presenilin hop-1)
- mppb-1 (Mitochondrial-processing peptidase subunit beta)
- mtp-18 (Mitochondrial fission process protein 1)
- rab-39 (Ras-related protein rab-39)
- sel-12 (Presenilin sel-12)
- spp-10 (Saposin B-type domain-containing protein)
- spp-8 (Saposin B-type domain-containing protein)
- tbp-1 (TATA-box-binding protein)
- ucr-1 (Cytochrome b-c1 complex subunit 1, mitochondrial;Peptidase M16 C-terminal domain-containing protein)
- Y71H2AM.20 (Serine/threonine-protein phosphatase 2A activator)
